Term: ICD10:E786
Species: Homo sapiens
Database: DISEASES (Jensen lab), knowledge channel; confidence from 1 to 5

Genes annotated directly (1):
- ABCA1 (ATP binding cassette subfamily A member 1): confidence 5, MedlinePlus
